z disc
Homo sapiens, Harmonizome dataset COMPARTMENTS Text-mining Protein Localization Evidence Scores

Platelike region of a muscle sarcomere to which the plus ends of actin filaments are attached. (Gene Ontology, GO_0030018)

Set type: cellular component
Association: protein-cellular component associations from automated text-mining of biomedical literature
Measurement: association by text-mining

Genes (201):
TTN, NEB, MYOT, LDB3, FLNC, MYOZ1, OBSCN, TCAP, MYOZ2, ACTN2, TPM1, NEBL, MYPN, PDLIM3, CSRP3, VCL, CRYAB, MYOM2, BAG3, SYNM, DMD, DES, TNNT2, TMOD4, PALLD,
MB, MYOZ3, CAVIN4, TPM2, CMYA5, MYOG, MYOD1, TRIM63, PARVB, GFAP, OBSL1, CAPZA3, MYH6, CAPZA2, TRIM32, CTAG2, TNNI3, ANK1, RYR1, CAPZB, FBXL22, GSN, SYNPO2, TMBIM4, ACTA1,
PDLIM5, FHL2, DNM2, CAPN3, DYSF, PDE5A, UNC45B, LRRC39, NEXN, LIMS2, FN1, LIMS3, LRRC10, IGFN1, RBM24, TPM3, CAST, DNAH8, CAV3, SORBS2, MEF2A, FBP1, RYR2, ANKRD1, RCAN1,
HSPB2, ATP12A, AHNAK2, ATP4A, JPH2, MYH1, CASQ1, FLNA, CASQ2, NPPA, TMOD1, GNE, SRF, MYBPC1, LMCD1, MYL1, QDPR, PYGB, SELENON, PYGL, MYH7, PYGM, ACTG1, ANKRD2, ZYX,
GMEB1, ILK, CSN1S1, USP13, CSNK1A1, ACTN1, STAC3, FHL1, KCNE5, CAPN2, BBOX1, CCR10, MEX3D, SCN4A, NRAP, CACNA1S, CALM3, CALM2, CALM1, MYOM3, FPGT, ARHGEF3, RBM20, TRIM54, MYL2,
SULT2B1, GATA4, KCNE4, CACNA2D1, PDLIM1, MYF5, ZRANB2, MYBPC3, MPV17L, ELP1, CFL2, NFATC4, NES, PDLIM2, CTSS, CNBP, SRC, AKAP7, MGAM, ACHE, PDE4DIP, MYO18B, AHNAK, ANXA6, LIM2,
SRI, RTN2, CMKLR2, GJA1, SPTBN1, OR10T2, YIPF1, BMP10, FKTN, XIRP1, CALD1, CDH2, PAX7, TRIM55, COPB2, PGM5, RAVER1, XIRP2, MMP28, TNNT1, MIR22, PRKD1, MSTN, BCHE, PKLR,
DST, RACK1, SIVA1, S100A1, ZFPM1, DAG1, MYEF2, GLE1, ATP2A2, FMN1, TMOD3, FTL, FTH1, SPEG, PKM, HSPB8, MYF6, SCN2A, SPTB, ENO2, RANBP9, DMPK, CAPZA1, INHBA, PPP3CB,
MYO18A
